Organism: Homo sapiens
Source: Enrichr library Rare Diseases AutoRIF Gene Lists
Set type: genes associated with a disease
Resource: https://amp.pharm.mssm.edu/geneshot/

Genes (139):
- ABO (ABO, alpha 1-3-N-acetylgalactosaminyltransferase and alpha 1-3-galactosyltransferase)
- ACD (ACD shelterin complex subunit and telomerase recruitment factor)
- ACE (angiotensin I converting enzyme)
- ACR (acrosin)
- ACTA2 (actin alpha 2, smooth muscle)
- ACVRL1 (activin A receptor like type 1)
- ADM (adrenomedullin)
- ADO (2-aminoethanethiol dioxygenase)
- AGA (aspartylglucosaminidase)
- AIDA (axin interactor, dorsalization associated)
- ALK (ALK receptor tyrosine kinase)
- ANG (angiogenin)
- APC (APC regulator of Wnt signaling pathway)
- APCS (amyloid P component, serum)
- ARC (activity regulated cytoskeleton associated protein)
- ASL (argininosuccinate lyase)
- ATM (ATM serine/threonine kinase)
- AVP (arginine vasopressin)
- BAD (BCL2 associated agonist of cell death)
- BCR (BCR activator of RhoGEF and GTPase)
- BMP2 (bone morphogenetic protein 2)
- BMP4 (bone morphogenetic protein 4)
- BMPR1A (bone morphogenetic protein receptor type 1A)
- BMPR2 (bone morphogenetic protein receptor type 2)
- BOLL (boule RNA binding protein)
- BRAF (B-Raf proto-oncogene, serine/threonine kinase)
- C2 (complement C2)
- C3 (complement C3)
- CA2 (carbonic anhydrase 2)
- CAD (carbamoyl-phosphate synthetase 2, aspartate transcarbamylase, and dihydroorotase)
- CASP3 (caspase 3)
- CAST (calpastatin)
- CCS (copper chaperone for superoxide dismutase)
- CD4 (CD4 molecule)
- CFD (complement factor D)
- CHIA (chitinase acidic)
- COIL (coilin)
- CRP (C-reactive protein)
- CTNNB1 (catenin beta 1)
- DAO (D-amino acid oxidase)
- EDA (ectodysplasin A)
- EGF (epidermal growth factor)
- EGFR (epidermal growth factor receptor)
- ELN (elastin)
- ENDOU (endonuclease, poly(U) specific)
- FAS (Fas cell surface death receptor)
- FBN1 (fibrillin 1)
- FEV (FEV transcription factor, ETS family member)
- FGF10 (fibroblast growth factor 10)
- FGF2 (fibroblast growth factor 2)
- FGF8 (fibroblast growth factor 8)
- FGFR1 (fibroblast growth factor receptor 1)
- FYN (FYN proto-oncogene, Src family tyrosine kinase)
- GAL (galanin and GMAP prepropeptide)
- GAN (gigaxonin)
- GATA4 (GATA binding protein 4)
- GLA (galactosidase alpha)
- HAND2 (heart and neural crest derivatives expressed 2)
- HIF1A (hypoxia inducible factor 1 subunit alpha)
- HIRA (histone cell cycle regulator)
- HP (haptoglobin)
- HTT (huntingtin)
- IDE (insulin degrading enzyme)
- INA (internexin neuronal intermediate filament protein alpha)
- ITCH (itchy E3 ubiquitin protein ligase)
- JAG1 (jagged canonical Notch ligand 1)
- KIN (Kin17 DNA and RNA binding protein)
- KIT (KIT proto-oncogene, receptor tyrosine kinase)
- KRAS (KRas proto-oncogene, GTPase)
- KY (kyphoscoliosis peptidase)
- LPA (lipoprotein(a))
- MAL (mal, T cell differentiation protein (MAL blood group))
- MAP2K1 (mitogen-activated protein kinase kinase 1)
- MAPK1 (mitogen-activated protein kinase 1)
- MARCO (macrophage receptor with collagenous structure)
- MGP (matrix Gla protein)
- MIP (major intrinsic protein of lens fiber)
- MOK (MOK protein kinase)
- MPI (mannose phosphate isomerase)
- MSC (musculin)
- MSN (moesin)
- MTOR (mechanistic target of rapamycin kinase)
- MVP (major vault protein)
- NFATC2 (nuclear factor of activated T cells 2)
- NKX2-5 (NK2 homeobox 5)
- NMS (neuromedin S)
- NODAL (nodal growth differentiation factor)
- NOS1 (nitric oxide synthase 1)
- NOS2 (nitric oxide synthase 2)
- NOS3 (nitric oxide synthase 3)
- NOTO (notochord homeobox)
- PAH (phenylalanine hydroxylase)
- PAM (peptidylglycine alpha-amidating monooxygenase)
- PCNA (proliferating cell nuclear antigen)
- PDGFRA (platelet derived growth factor receptor alpha)
- PGF (placental growth factor)
- PIP (prolactin induced protein)
- PLAT (plasminogen activator, tissue type)
- POLE (DNA polymerase epsilon, catalytic subunit)
- POR (cytochrome p450 oxidoreductase)
- PRKN (parkin RBR E3 ubiquitin protein ligase)
- PTGS2 (prostaglandin-endoperoxide synthase 2)
- PTH (parathyroid hormone)
- PTPN11 (protein tyrosine phosphatase non-receptor type 11)
- PTS (6-pyruvoyltetrahydropterin synthase)
- PVR (PVR cell adhesion molecule)
- RAN (RAN, member RAS oncogene family)
- REN (renin)
- RHO (rhodopsin)
- RHOA (ras homolog family member A)
- RIT1 (Ras like without CAAX 1)
- SACS (sacsin molecular chaperone)
- SCD (stearoyl-CoA desaturase)
- SLC2A10 (solute carrier family 2 member 10)
- SLC6A4 (solute carrier family 6 member 4)
- SMAD1 (SMAD family member 1)
- SMAD4 (SMAD family member 4)
- SOD2 (superoxide dismutase 2)
- SOS1 (SOS Ras/Rac guanine nucleotide exchange factor 1)
- SRF (serum response factor)
- SRI (sorcin)
- STAR (steroidogenic acute regulatory protein)
- STS (steroid sulfatase)
- TANK (TRAF family member associated NFKB activator)
- TAT (tyrosine aminotransferase)
- TBX1 (T-box transcription factor 1)
- TBX5 (T-box transcription factor 5)
- TEF (TEF transcription factor, PAR bZIP family member)
- TF (transferrin)
- TGFB1 (transforming growth factor beta 1)
- TNF (tumor necrosis factor)
- TPM3 (tropomyosin 3)
- TPR (translocated promoter region, nuclear basket protein)
- TTPA (alpha tocopherol transfer protein)
- VEGFA (vascular endothelial growth factor A)
- VIP (vasoactive intestinal peptide)
- VWF (von Willebrand factor)
- WNT1 (Wnt family member 1)
- ZEB2 (zinc finger E-box binding homeobox 2)

Gene list: Pulmonary artery agenesis
